carbohydrate metabolic process
Candida tropicalis MYA-3404, Gene Ontology annotations

The chemical reactions and pathways involving carbohydrates, any of a group of organic compounds based of the general formula Cx(H2O)y.

Identifier: GO:0005975
Synonyms: carbohydrate metabolism
Parent terms: is a primary metabolic process
Child terms with annotated genes: polysaccharide metabolic process (44); monosaccharide metabolic process (30); glycerol metabolic process (4); glyoxylate cycle (3); oligosaccharide metabolic process (11); carbohydrate biosynthetic process (46); carbohydrate catabolic process (33); pentitol metabolic process (1); carbohydrate phosphorylation (1)
Aspect: biological process
Evidence codes: IEA electronic annotation

Genes annotated directly: acts upstream of or within, IEA (72):
- AGM1 (phosphoacetylglucosamine mutase)
- AMS1 (alpha-mannosidase)
- ATC1 (alpha,alpha-trehalase)
- BGL2 (glucan 1,3-beta-glucosidase)
- CDA2 (chitin deacetylase)
- CHT1 (Cht1p)
- CHT2 (GPI-linked chitinase CHT2)
- CHT3 (Cht3p)
- CHT4 (putative chitinase)
- CRH11 (transglycosylase)
- CRH12 (Crh12p)
- CTRG_00031 (uncharacterized protein)
- CTRG_00162 (alpha-mannosidase)
- CTRG_00254 (putative phosphotransferase)
- CTRG_00832 (uncharacterized protein)
- CTRG_01587 (gluconokinase)
- CTRG_02095 (uncharacterized protein)
- CTRG_02132 (uncharacterized protein)
- CTRG_02153 (uncharacterized protein)
- CTRG_03682 (17-beta-hydroxysteroid dehydrogenase-like protein)
- CTRG_03869 (uncharacterized protein)
- CTRG_04304 (glycoside hydrolase family 5 protein)
- CTRG_04377 (N-acetylglucosaminyldiphosphodolichol N-acetylglucosaminyltransferase catalytic subunit)
- CTRG_04659 (uncharacterized protein)
- CTRG_04945 (ribulose-phosphate 3-epimerase)
- CTRG_05375 (glucose-6-phosphate 1-epimerase)
- CTRG_05613 (phosphoribomutase)
- CTRG_05924 (glycoside hydrolase family 3 C-terminal domain-containing protein)
- CTRG_05925 (glycoside hydrolase family 3 protein)
- CTRG_06079 (alpha-glucosidase)
- CTRG_06083 (alpha-glucosidase)
- CTRG_06099 (glycoside hydrolase family 13 protein)
- CTRG_06101 (alpha-glucosidase)
- CTRG_06142 (hydrolase)
- EXG2 (glucan exo-1,3-beta-glucosidase)
- FBA1 (fructose-bisphosphate aldolase)
- FBP1 (fructose 1,6-bisphosphate 1-phosphatase)
- GAL10 (bifunctional UDP-glucose 4-epimerase/aldose 1-epimerase)
- GCA2 (Gca2p)
- GDB1 (bifunctional 4-alpha-glucanotransferase/amylo-alpha-1,6-glucosidase)
- GFA1 (glutamine--fructose-6-phosphate transaminase (isomerizing))
- GLC3 (1,4-alpha-glucan branching enzyme)
- GLK1 (glucokinase)
- GPD1 (glycerol-3-phosphate dehydrogenase (NAD(+)))
- GPD2 (Gpd2p)
- GPH1 (glycogen phosphorylase)
- GUT1 (glycerol kinase)
- HEX1 (Hex1p)
- HXK1 (hexokinase 1)
- HXK2 (hexokinase 2)
- MAL2 (oligo-1,6-glucosidase IMA1)
- MDH1 (malate dehydrogenase)
- MDH1-1 (malate dehydrogenase)
- MDH1-3 (malate dehydrogenase)
- MP65 (putative family 17 glucosidase)
- NAG1 (Nag1p)
- NGS1 (Ngs1p)
- PGA4 (1,3-beta-glucanosyltransferase)
- PGA5 (1,3-beta-glucanosyltransferase)
- PGM2 (phosphoglucomutase)
- PHR1 (Phr1p)
- PHR2 (1,3-beta-glucanosyltransferase)
- PHR3 (1,3-beta-glucanosyltransferase)
- PMI1 (mannose-6-phosphate isomerase)
- ROT2 (glucan 1,3-alpha-glucosidase ROT2)
- SOL3 (6-phosphogluconolactonase)
- SPR1 (Spr1p)
- TAL1 (sedoheptulose-7-phosphate:D-glyceraldehyde-3-phosphate transaldolase)
- UGT51C1 (Ugt51c1p)
- UTR2 (Utr2p)
- XKS1 (xylulokinase)
- XOG1 (glucan 1,3-beta-glucosidase)

Further genes annotated to more specific terms (91):
SUC1, RGT1, KRE6, BMT4, CTRG_02805, NTH1, CPH1, MNN4-4, SOU1, MNN10, PMM1, GPM1, SMI1, PFK26, GAL1, CTRG_05630, HOS1, CAG1, FOX2, PCK1, REP1, KRE9, MNN24, GPM2, TPS1,
KRE5, MNN22, MNN21, RTG3, CTRG_04668, GCD1, SNF1, TDH3, TPK2, SGA1, BIG1, CTRG_04127, CTRG_01210, ENG1, PYC2, CTRG_04184, CTRG_06023, RHR2, VAN1, MNS1, DCW1, GAL7, ZCF13, CTRG_00464, GSY1,
CTRG_04661, PGI1, CWH41, GSL2, ICL1, CTRG_04092, TPK1, CDC19, TPS2, DAK2, CTRG_03606, BMT3, PGK1, UGP1, RHO1, PMR1, ARD, MLS1, DFG5, MNN2, GSL1, ENO1, PDA1, CTRG_04637, GAL4,
PFK1, KRE1, GDE1, CTRG_03754, TPS3, CTRG_01208, RTG1, ZWF1, PFK2, CTRG_01442, CTRG_04414, PGA56, MNN26, MNN23, GPA2, RBK1
